# thorax and anterior abdomen determination (GO:0007356)

Organism: Homo sapiens
Source: miEAA, GO Annotations indirect mature

microRNAs (120):
hsa-let-7i-5p, hsa-miR-1236-3p, hsa-miR-1255a, hsa-miR-1255b-5p, hsa-miR-1265, hsa-miR-1266-3p, hsa-miR-1285-3p, hsa-miR-1292-3p, hsa-miR-155-3p, hsa-miR-155-5p, hsa-miR-15a-5p, hsa-miR-16-5p, hsa-miR-181a-2-3p, hsa-miR-1827, hsa-miR-185-5p, hsa-miR-191-5p, hsa-miR-192-5p, hsa-miR-193a-5p, hsa-miR-193b-3p, hsa-miR-196a-3p, hsa-miR-21-5p, hsa-miR-212-3p, hsa-miR-212-5p, hsa-miR-215-5p, hsa-miR-2276-5p,
hsa-miR-2392, hsa-miR-302b-5p, hsa-miR-302d-5p, hsa-miR-3123, hsa-miR-3150b-3p, hsa-miR-3156-3p, hsa-miR-3187-5p, hsa-miR-3189-3p, hsa-miR-335-3p, hsa-miR-335-5p, hsa-miR-33a-3p, hsa-miR-340-3p, hsa-miR-3613-3p, hsa-miR-3685, hsa-miR-3692-3p, hsa-miR-371a-5p, hsa-miR-371b-5p, hsa-miR-372-5p, hsa-miR-373-5p, hsa-miR-3929, hsa-miR-3976, hsa-miR-4252, hsa-miR-4301, hsa-miR-4306, hsa-miR-4436b-5p,
hsa-miR-4445-3p, hsa-miR-4445-5p, hsa-miR-4478, hsa-miR-4637, hsa-miR-4644, hsa-miR-4649-3p, hsa-miR-4712-3p, hsa-miR-4722-5p, hsa-miR-4742-3p, hsa-miR-4755-3p, hsa-miR-4764-3p, hsa-miR-4784, hsa-miR-4793-3p, hsa-miR-4793-5p, hsa-miR-483-3p, hsa-miR-485-5p, hsa-miR-486-5p, hsa-miR-494-3p, hsa-miR-498-5p, hsa-miR-499b-5p, hsa-miR-5003-5p, hsa-miR-5006-5p, hsa-miR-500b-3p, hsa-miR-502-5p, hsa-miR-508-5p,
hsa-miR-510-3p, hsa-miR-5186, hsa-miR-5189-5p, hsa-miR-532-3p, hsa-miR-539-5p, hsa-miR-548al, hsa-miR-562, hsa-miR-5696, hsa-miR-579-3p, hsa-miR-586, hsa-miR-612, hsa-miR-616-5p, hsa-miR-635, hsa-miR-642a-5p, hsa-miR-6509-3p, hsa-miR-6512-3p, hsa-miR-661, hsa-miR-664b-3p, hsa-miR-665, hsa-miR-668-3p, hsa-miR-6720-5p, hsa-miR-6758-5p, hsa-miR-6774-5p, hsa-miR-6777-3p, hsa-miR-6808-5p,
hsa-miR-6827-3p, hsa-miR-6849-3p, hsa-miR-6856-5p, hsa-miR-6860, hsa-miR-6884-5p, hsa-miR-6888-5p, hsa-miR-6892-3p, hsa-miR-6893-5p, hsa-miR-7152-5p, hsa-miR-7159-3p, hsa-miR-7160-5p, hsa-miR-766-3p, hsa-miR-7703, hsa-miR-8068, hsa-miR-8485, hsa-miR-877-3p, hsa-miR-891b, hsa-miR-9-3p, hsa-miR-939-3p, hsa-miR-940
